translation at presynapse (GO:0140236)
Mus musculus, miEAA, GO Annotations indirect mature

microRNAs (5):
mmu-miR-24-3p, mmu-miR-3087-3p, mmu-miR-3470b, mmu-miR-484, mmu-miR-5123
